Organism: Candida parapsilosis CDC317
Source: Gene Ontology annotations
Aspect: biological process
Evidence codes: IEA electronic annotation

Genes annotated directly (1):
- HDA1 (histone deacetylase): acts upstream of or within, IEA

GO term: silent mating-type cassette heterochromatin formation
Repression of transcription at silent mating-type loci by alteration of the structure of chromatin.
Identifier: GO:0030466
Synonyms: chromatin silencing at silent mating-type cassette; heterochromatic silencing at silent mating-type cassette; silent mating type cassette region heterochromatin formation; silent mating-type cassette chromatin silencing; silent mating-type cassette heterochromatin assembly; silent-mating type cassette region heterochromatin formation
Parent terms: is a constitutive heterochromatin formation
